# foramen

Organism: Danio rerio
Source: ZFIN single-gene phenotypes, by affected structure or process
Aspect: zebrafish anatomy

Anatomical space that is an opening in a bone, usually for passage of blood vessels or nerves.

Genes whose perturbation gives this phenotype (1):
- jag1b (jagged canonical Notch ligand 1b): (increased size) jag1b<b1105/b1105> ZDB-PUB-191204-12

Further genes annotated to more specific terms (3):
- gpc4 (glypican 4)
- crispld2 (cysteine rich secretory protein LCCL domain containing 2)
- prdm5 (PR domain containing 5)

Identifier: ZFA:0005386
Synonyms: foramina
Parent terms: is a anatomical space
Child terms with annotated genes: hypophyseal fenestra (3); hyomandibular foramen (1)
